microRNA: gga-miR-212-3p
Species: Gallus gallus
Database: miRDB v6.0
Method: targets predicted by MirTarget, scored from 50 to 100; a score above 80 is most likely real

Predicted targets, score 80 to 90 (89):
ACPP, ACTG1L, ADAMTS5, AKR1B1, ANKLE2, ANP32A, ARFGAP3, BCCIP, BEND3, BICD1, BTAF1, C6orf106, CAMSAP2, CCSER1, CFAP20, CFL2, CLVS2, CNIH1, CNKSR2, COX19, CTBS, DCUN1D3, DCUN1D4, DGKD, DGKZ,
DYRK2, EGLN3, ESYT2, FOXO3, GAB2, GABARAPL2, GAS2, GLCCI1, GPR27, GRK3, H2AX, HN1, HS1BP3, IDUA, KCNA6, KDM2B, KYAT1, L3MBTL3, LOC107055037, LOC121106470, LOC428824, LOC769755, MACO1, MAP4K4, MCU,
MIB1, MMEL1, MMP16, MPLKIP, NFATC3, NLRP1L, NPAS2, NREP, NRXN3, OLFM1, ONECUT1, PAIP2B, PDE7A, PPP1R3D, PRL2, RAD54B, RND3, RWDD4, SALL3, SEMA3E, SETD5, SGK3, SPATA6, SPATA7, SPOCK1,
TAFA3, TIAL1, TJAP1, TMEM161B, TMEM50B, TMX3, TPPP, TUBGCP5, USP9, VPS13A, XKR6, YWHAG, ZNF326, ZNF521

Predicted targets, score 90 to 100 (34):
- CERK (ceramide kinase)
- LACTBL1 (lactamase beta like 1)
- FDX1B (ferredoxin 1B)
- PPP2R5E (protein phosphatase 2 regulatory subunit B'epsilon)
- ZNF516 (zinc finger protein 516)
- AFDN (afadin, adherens junction formation factor)
- CARF (calcium responsive transcription factor)
- KLF7 (Kruppel like factor 7)
- LEMD3 (LEM domain containing 3)
- RPS6KC1 (ribosomal protein S6 kinase C1)
- HHIP (hedgehog interacting protein)
- ARID2 (AT-rich interaction domain 2)
- SALL1 (spalt like transcription factor 1)
- SLC6A1 (solute carrier family 6 member 1)
- KLF9 (Kruppel like factor 9)
- PAPD5 (poly(A) RNA polymerase D5, non-canonical)
- PHF20L1 (PHD finger protein 20 like 1)
- EP300 (E1A binding protein p300)
- MIDEAS (mitotic deacetylase associated SANT domain protein)
- ZBTB26 (zinc finger and BTB domain containing 26)
- TMEM168 (transmembrane protein 168)
- RASA1 (RAS p21 protein activator 1)
- EPHA3 (EPH receptor A3)
- LIN28B (lin-28 homolog B)
- MLC1 (megalencephalic leukoencephalopathy with subcortical cysts 1)
- SOX5 (SRY-box 5)
- PTBP2 (polypyrimidine tract binding protein 2)
- DNAJC13 (DnaJ heat shock protein family (Hsp40) member C13)
- EPB41L4A (erythrocyte membrane protein band 4.1 like 4A)
- CDK19 (cyclin dependent kinase 19)
- GRM3 (glutamate metabotropic receptor 3)
- SS18 (SS18, nBAF chromatin remodeling complex subunit)
- LZTS3 (leucine zipper tumor suppressor family member 3)
- EDIL3 (EGF like repeats and discoidin domains 3)

Transcript models since retired from RefSeq, score 80 or more (82):
XM_015286404, XM_015291780, XM_015280129, XM_015286407, XM_015286409, XM_015287047, XM_015286406, XM_015288288, XM_015278951, XM_015287049, XM_015278496, XM_015287278, XM_015290471, XM_015290461, XM_015284547, XM_015286428, XM_003642394, XM_015286403, XM_015287276, XM_004939804, XM_003641316, XM_015283228, XM_004942633, XM_015290225, XM_015282365,
XM_015287281, XM_015286430, XM_004937554, XM_015279386, XM_015286429, XM_015275322, XM_015283890, XM_015286431, XM_001231916, XM_015285367, XM_015281985, XM_015290738, XM_015295400, XM_015290218, XM_015288709, XM_015287892, XM_015286408, XM_015286411, XM_421946, XM_015286426, XM_015290737, XM_015283741, XM_015287042, XM_015287048, XM_015273600,
XM_004935074, XM_015299768, XM_015286425, XM_004937551, XM_015287280, XM_015275753, XM_015286401, XM_015286432, XM_015290204, XM_015281400, XM_015277279, XM_015286410, XM_015280132, XM_015287045, XM_004941554, XM_015286405, XM_015272648, XM_015294823, XM_015286424, XM_015287043, XM_015279387, XM_004940192, XM_015275131, XM_015287275, XM_015287046,
XM_015283778, XM_004943525, XM_015283742, XM_003641328, XM_015275494, XM_015286402, XM_015275967
